# phospholipase C-activating G protein-coupled receptor signaling pathway

Organism: Danio rerio
Source: Gene Ontology annotations
Aspect: biological process
Evidence codes: IBA biological aspect of ancestor; IDA direct assay; IEA electronic annotation; ISS sequence or structural similarity

A G protein-coupled receptor signaling pathway in which the signal is transmitted via the activation of phospholipase C (PLC) and a subsequent increase in the intracellular concentration of inositol trisphosphate (IP3) and diacylglycerol (DAG). IP3 regulates the opening of calcium channels in intracellular calcium store, leading to the release of calcium into the cytosol. Calcium and DAG activate protein kinase C (PKC), which in turn activates downstream effectors.

Genes annotated directly (5):
- oxtrb (oxytocin receptor b): involved in, ISS
- p2ry1 (purinergic receptor P2Y1): involved in, IEA; IBA
- adcyap1r1a (ADCYAP receptor type Ia): acts upstream of or within, IDA PMID:15713535; IDA PMID:18757498
- vip (vasoactive intestinal peptide): acts upstream of or within, IDA PMID:18757498
- oxtra (oxytocin receptor a): involved in, ISS

Genes annotated directly: involved in, IBA (28):
- adra1aa (adrenoceptor alpha 1Aa)
- adra1ab (adrenoceptor alpha 1Ab)
- adra1d (adrenoceptor alpha 1D)
- c5ar1 (complement C5a receptor 1)
- cmklr1l1 (chemokine-like receptor 1 like 1)
- cmklrl2 (chemokine-like receptor 1 like 2)
- f2r2.2 (coagulation fac2tor II thrombin receptor 2)
- fpr1 (formyl peptide receptor 1)
- itpr2 (inositol 1,4,5-trisphosphate receptor, type 2)
- nmur1a (neuromedin U receptor 1a)
- nmur1b (neuromedin U receptor 1b)
- prkd2 (protein kinase D2)
- prkd3 (protein kinase D3)
- ptger3 (prostaglandin E receptor 3 (subtype EP3))
- si:ch211-171h4.6 (si:ch211-171h4.6)
- si:ch73-160i9.1 (si:ch73-160i9.1)
- si:ch73-160i9.3 (si:ch73-160i9.3)
- si:dkey-117a8.1 (si:dkey-117a8.1)
- si:dkey-163m14.2 (si:dkey-163m14.2)
- si:dkey-163m14.6 (si:dkey-163m14.6)
- si:dkey-211g8.1 (si:dkey-211g8.1)
- si:dkey-42l23.4 (si:dkey-42l23.4)
- si:dkey-42l23.5 (si:dkey-42l23.5)
- si:dkey-42l23.7 (si:dkey-42l23.7)
- tgm2l (transglutaminase 2, like)
- tgm5l (transglutaminase 5, like)
- trhr2 (thyrotropin releasing hormone receptor 2)
- trhrb (thyrotropin-releasing hormone receptor b)

Genes annotated directly: involved in, IEA (11):
- dgkaa (diacylglycerol kinase, alpha a)
- dgkab (diacylglycerol kinase, alpha b)
- dgkb (diacylglycerol kinase, beta)
- dgke (diacylglycerol kinase, epsilon)
- dgkg (diacylglycerol kinase, gamma)
- dgkh (diacylglycerol kinase, eta)
- dgki (diacylglycerol kinase, iota)
- dgkza (diacylglycerol kinase, zeta a)
- dgkzb (diacylglycerol kinase, zeta b)
- p2ry6 (pyrimidinergic receptor P2Y6)
- si:dkey-172j4.3 (si:dkey-172j4.3)

Further genes annotated to more specific terms (11):
- htr2aa (5-hydroxytryptamine receptor 2Aa)
- agtr1b (angiotensin II receptor, type 1b)
- opn4.1 (opsin 4.1)
- grm1a (glutamate metabotropic receptor 1a)
- grm5a (glutamate metabotropic receptor 5a)
- gna15.2 (G protein subunit alpha 15, tandem duplicate 2)
- grm1b (glutamate metabotropic receptor 1b)
- gna15.4 (G protein subunit alpha 15, tandem duplicate 4)
- agtr1a (angiotensin II receptor, type 1a)
- gna14a (G protein subunit alpha 14a)
- htr2cl2 (5-hydroxytryptamine (serotonin) receptor 2C, G protein-coupled-like 2)

Identifier: GO:0007200
Synonyms: G protein signaling, coupled to IP3 second messenger (phospholipase C activating); G protein signalling, coupled to IP3 second messenger (phospholipase C activating); G-protein coupled receptor signaling pathway coupled to IP3 second messenger; G-protein signaling, coupled to IP3 second messenger (phospholipase C activating); G-protein signalling, coupled to IP3 second messenger (phospholipase C activating); phospholipase C-activating G-protein coupled receptor signaling pathway
Parent terms: is a G protein-coupled receptor signaling pathway
Child terms with annotated genes: phospholipase C-activating G protein-coupled glutamate receptor signaling pathway (3); phospholipase C-activating serotonin receptor signaling pathway (2); phospholipase C-activating opsin-mediated signaling pathway (1); phospholipase C-activating dopamine receptor signaling pathway (3); phospholipase C-activating angiotensin-activated signaling pathway (2)
